# ventral neuroectoderm

Organism: Drosophila melanogaster
Source: Alliance of Genome Resources curated wild-type expression

The ventrally/medially located ectodermal region of the trunk from which neuroblasts delaminate to form the ventral nerve cord and gnathal ganglia. This region becomes distinct during stage 8 when its cells become enlarged compared to those in the adjacent dorsal ectoderm.

Genes expressed here (103):
- 18w (18 wheeler): (embryonic stage 11, in situ reporter) PMID:7848870
- ac (achaete): (embryonic stage, immunohistochemistry) PMID:1618155; (embryonic stage 8, RNA in situ) PMID:17070676; 1 more
- Adat1 (Adenosine deaminase, tRNA-specific 1): (early extended germ band stage, RNA in situ) PMID:10629039; (embryonic stage 12, RNA in situ) PMID:10629039; 4 more
- alpha4GT1 (alpha1,4-galactosyltransferase 1): (embryonic stage 10, RNA in situ) PMID:19252929; (embryonic stage 9, RNA in situ) PMID:19252929; 1 more
- alphaTub67C (alpha-Tubulin at 67C): (embryonic stage 7, in situ reporter) PMID:17457927; (embryonic stage 6, in situ reporter) PMID:17457927; 1 more
- Asx (Additional sex combs): (embryonic stage, immunohistochemistry) PMID:9477319; (embryonic stage, northern) PMID:9477319
- betaTub56D (beta-Tubulin at 56D): (embryonic stage 11, RNA in situ) PMID:3125412
- Bili (Band4.1 inhibitor LRP interactor): (embryonic stage 6, RNA in situ) PMID:19572019; (embryonic stage 5, RNA in situ) PMID:19572019
- brk (brinker): (embryonic stage 5, in situ reporter) PMID:15128669; (embryonic stage 5, RNA in situ) PMID:15128669
- Calr (Calreticulin): (embryonic stage 9, RNA in situ) PMID:14508319
- CASK (CASK): (embryonic stage 8, immunohistochemistry) PMID:11409895; (embryonic stage 9, immunohistochemistry) PMID:11409895
- CdGAPr (Cd GTPase activating protein-related): (embryonic stage 7, RNA in situ) PMID:10842085; (embryonic stage 6, RNA in situ) PMID:10842085; 1 more
- CG3036 (uncharacterized protein): (embryonic stage 9, RNA in situ) PMID:18255354
- D (Dichaete): (embryonic stage 6, RNA in situ) PMID:8951062; (extended germ band stage, RNA in situ) PMID:8951062; 4 more
- da (daughterless): (embryonic stage, immunohistochemistry) PMID:7600969
- dan (distal antenna): (embryonic stage 8, RNA in situ) PMID:15162514; (embryonic stage 8, immunohistochemistry) PMID:15162514; 1 more
- danr (distal antenna-related): (early extended germ band stage, RNA in situ) PMID:15162514; (embryonic stage 8, RNA in situ) PMID:15162514; 3 more
- Dark (Death-associated APAF1-related killer): (embryonic stage 7, RNA in situ) PMID:10619022
- Delta (delta): (embryonic stage, immunohistochemistry) PMID:8330521; (embryonic stage 10, RNA in situ) PMID:2128477; 5 more
- dpn (deadpan): (embryonic stage, in situ reporter) PMID:1427077; (embryonic stage, transcript expression) PMID:1427077; 2 more
- Dr (Drop): (embryonic stage 11, immunohistochemistry) PMID:12835379; (embryonic stage 9, immunohistochemistry) PMID:12835379; 1 more
- drd (drop dead): (embryonic stage 11, in situ RT-PCR) PMID:12914675; (embryonic stage 10, in situ RT-PCR) PMID:12914675; 3 more
- Dscam1 (Down syndrome cell adhesion molecule 1): (embryonic stage 5, RNA in situ) PMID:12464180
- E(spl)m2-BFM (Enhancer of split m2, Bearded family member): (embryonic stage 9, RNA in situ) PMID:10072784
- E(spl)m3-HLH (Enhancer of split m3, helix-loop-helix): (embryonic stage 10, RNA in situ) PMID:10370119; (embryonic stage 9, RNA in situ) PMID:10370119; 3 more
- E(spl)m4-BFM (Enhancer of split m4, Bearded family member): (dorsal closure stage, RNA in situ) PMID:10072784; (embryonic stage 9, RNA in situ) PMID:10072784; 12 more
- E(spl)m5-HLH (Enhancer of split m5, helix-loop-helix): (embryonic stage 8, RNA in situ) PMID:10370119; (embryonic stage 10, RNA in situ) PMID:10370119; 3 more
- E(spl)m7-HLH (Enhancer of split m7, helix-loop-helix): (embryonic stage 9, RNA in situ) PMID:10370119; (embryonic stage 10, RNA in situ) PMID:10370119; 3 more
- E(spl)m8-HLH (Enhancer of split m8, helix-loop-helix): (embryonic stage 9, RNA in situ) PMID:10370119; (embryonic stage 10, RNA in situ) PMID:10370119; 8 more
- E(spl)malpha-BFM (Enhancer of split malpha, Bearded family member): (early extended germ band stage, RNA in situ) PMID:10072784; (embryonic stage 12, RNA in situ) PMID:10072784; 12 more
- E(spl)mbeta-HLH (Enhancer of split mbeta, helix-loop-helix): (embryonic stage 10, in situ reporter) PMID:10452845; (embryonic stage 11, RNA in situ) PMID:10370119; 5 more
- E(spl)mdelta-HLH (Enhancer of split mdelta, helix-loop-helix): (embryonic stage 10, RNA in situ) PMID:10370119; (embryonic stage 9, RNA in situ) PMID:10370119; 3 more
- E(spl)mgamma-HLH (Enhancer of split mgamma, helix-loop-helix): (embryonic stage 9, RNA in situ) PMID:10370119; (embryonic stage 9, in situ reporter) PMID:10452845; 5 more
- east (enhanced adult sensory threshold): (embryonic stage, transcript expression) PMID:1426631; (embryonic stage, RNA in situ) PMID:1426631
- edl (ETS-domain lacking): (embryonic stage 6, RNA in situ) PMID:11357138; (embryonic stage 7, RNA in situ) PMID:11357138; 2 more
- elav (embryonic lethal abnormal vision): (embryonic stage 8, in situ reporter) PMID:17457927; (embryonic stage 7, in situ reporter) PMID:17457927; 1 more
- ems (empty spiracles): (embryonic stage 6, in situ reporter) PMID:11731230
- en (engrailed): (embryonic stage 10, in situ reporter) PMID:12835378; (embryonic stage 11, in situ reporter) PMID:12835378; 3 more
- esg (escargot): (embryonic stage 8, northern) PMID:1571289; (embryonic stage 9, northern) PMID:1571289
- Fas1 (Fasciclin 1): (embryonic stage 10, immunohistochemistry) PMID:1638985; (embryonic stage 9, RNA in situ) PMID:1638985; 2 more
- Fas2 (Fasciclin 2): (embryonic stage 17, in situ reporter) PMID:2509189; (embryonic stage 11, in situ reporter) PMID:2509189; 6 more
- Fer1HCH (Ferritin 1 heavy chain homologue): (embryonic stage 8, in situ reporter) PMID:26192321
- fl(2)d (female lethal d): (embryonic stage 9, RNA in situ) PMID:27919077; (embryonic stage 8, RNA in situ) PMID:27919077
- Flacc (Fl(2)d-associated complex component): (embryonic stage 10, RNA in situ) PMID:29535189; (extended germ band stage, RNA in situ) PMID:29535189; 8 more
- gkt (glaikit): (embryonic stage 8, RNA in situ) PMID:10940635
- gsb (gooseberry): (embryonic stage 9, immunohistochemistry) PMID:12835379; (embryonic stage 10, immunohistochemistry) PMID:12835379; 4 more
- gsb-n (gooseberry-neuro): (embryonic stage 11, RNA in situ) PMID:3123319
- HGTX (HGTX): (embryonic stage 9, RNA in situ) PMID:12128210
- hh (hedgehog): (embryonic stage 10, in situ reporter) PMID:12835379; (embryonic stage 9, in situ reporter) PMID:12835379; 1 more
- hkb (huckebein): (embryonic stage 9, in situ reporter) PMID:8372355; (embryonic stage 10, in situ reporter) PMID:8372355; 3 more
- Imp (IGF-II mRNA-binding protein): (embryonic stage 8, RNA in situ) PMID:10940634; (embryonic stage 9, RNA in situ) PMID:10940634
- ind (intermediate neuroblasts defective): (embryonic stage 10, in situ reporter) PMID:17224261; (early extended germ band stage, RNA in situ) PMID:17224261; 19 more
- insc (inscuteable): (embryonic stage 10, northern) PMID:9347916; (embryonic stage 11, northern) PMID:9347916; 1 more
- jing (jing): (embryonic stage 11, RNA in situ) PMID:12015288; (embryonic stage 11, in situ reporter) PMID:12015288; 14 more
- lncRNA:CR46003 (long non-coding RNA:CR46003): (embryonic stage 10, RNA in situ) PMID:30393032; (embryonic stage 9, RNA in situ) PMID:30393032
- lola (longitudinals lacking): (embryonic stage 10, RNA in situ) PMID:12897787
- mam (mastermind): (embryonic stage 17, immunohistochemistry) PMID:1901287; (embryonic stage 10, immunohistochemistry) PMID:1901287; 14 more
- mars (mars): (embryonic stage 12, RNA in situ) PMID:15261830
- Mettl14 (Methyltransferase like 14): (embryonic stage 9, RNA in situ) PMID:27919077; (embryonic stage 8, RNA in situ) PMID:27919077
- Mettl3 (Methyltransferase like 3): (embryonic stage 9, RNA in situ) PMID:27919077; (embryonic stage 8, RNA in situ) PMID:27919077
- NetA (Netrin-A): (embryonic stage 9, RNA in situ) PMID:20223758; (embryonic stage 10, RNA in situ) PMID:20223758
- NetB (Netrin-B): (embryonic stage 10, RNA in situ) PMID:20223758; (embryonic stage 9, RNA in situ) PMID:20223758
- Neu2 (Neuroectoderm-expressed 2): (embryonic stage 5, RNA in situ) PMID:12464180
- neur (neuralized): (embryonic stage 9, RNA in situ) PMID:8508767
- nito (spenito): (embryonic stage 8, RNA in situ) PMID:27919077; (embryonic stage 9, RNA in situ) PMID:27919077
- noc (no ocelli): (embryonic stage 9, northern) PMID:8289824
- nrm (neuromusculin): (embryonic stage 9, in situ reporter) PMID:2509189; (embryonic stage 10, in situ reporter) PMID:2509189; 1 more
- oc (ocelliless): (embryonic stage 10, RNA in situ) PMID:10349622
- ph-p (polyhomeotic proximal): (embryonic stage 11, in situ reporter) PMID:7600986; (embryonic stage 10, in situ reporter) PMID:7600986
- pnt (pointed): (embryonic stage 8, RNA in situ) PMID:1577186; (embryonic stage 7, RNA in situ) PMID:1577186
- PyK (Pyruvate kinase): (larval stage, in situ reporter) PMID:26235423
- pyr (pyramus): (embryonic stage 5, RNA in situ) PMID:15084280
- RapGAP1 (Rap GTPase activating protein 1): (early extended germ band stage, immunohistochemistry) PMID:9356476; (embryonic stage 11, immunohistochemistry) PMID:9356476; 3 more
- raw (raw): (embryonic stage 9, northern) PMID:10518507; (embryonic stage 8, northern) PMID:10518507; 4 more
- rho (rhomboid): (embryonic stage 10, in situ reporter) PMID:10704844; (embryonic stage 5, in situ reporter) PMID:15128669; 2 more
- robo1 (roundabout 1): (embryonic stage 12, immunohistochemistry) PMID:9458045
- run (runt): (embryonic stage 9, immunohistochemistry) PMID:8372355; (embryonic stage 10, immunohistochemistry) PMID:8372355
- salm (spalt major): (embryonic stage 11, immunohistochemistry) PMID:7905822
- sc (scute): (embryonic stage, protein expression) PMID:7600969
- sca (scabrous): (embryonic stage 7, RNA in situ) PMID:1505521; (embryonic stage, transcript expression) PMID:2125959; 4 more
- shg (shotgun): (embryonic stage 8, RNA in situ) PMID:8598295
- sna (snail): (embryonic stage 9, immunohistochemistry) PMID:1879366; (embryonic stage 6, RNA in situ) PMID:1879366; 2 more
- sog (short gastrulation): (embryonic stage 5, immunohistochemistry) PMID:11782317; (embryonic stage 5, RNA in situ) PMID:12464180
- SoxN (SoxNeuro): (embryonic stage 10, RNA in situ) PMID:12183372; (embryonic stage 8, immunohistochemistry) PMID:12183372
- stg (string): (embryonic stage 8, in situ reporter) PMID:10101114; (embryonic stage 11, RNA in situ) PMID:10101114; 8 more
- Sulf1 (Sulfated): (embryonic stage 5, RNA in situ) PMID:12464180
- sv (shaven): (embryonic stage 10, RNA in situ) PMID:12702651; (embryonic stage 11, RNA in situ) PMID:12702651; 2 more
- svp (seven up): (embryonic stage, in situ reporter) PMID:8372355
- Syx1A (Syntaxin 1A): (embryonic stage 9, immunohistochemistry) PMID:8978057
- Taldo (Transaldolase): (embryonic stage 10, RNA in situ) PMID:12459274
- ths (thisbe): (embryonic stage 10, RNA in situ) PMID:15075295; (embryonic stage 5, RNA in situ) PMID:12464180; 2 more
- tkv (thickveins): (embryonic stage 8, RNA in situ) PMID:8044839
- tld (tolloid): (embryonic stage 11, transcript expression) PMID:1840509
- Tom (Twin of m4): (embryonic stage 9, immunohistochemistry) PMID:10662650; (embryonic stage 9, northern) PMID:10662650
- unpg (unplugged): (embryonic stage 8, in situ reporter) PMID:12702651
- Vdup1 (Vitamin D[[3]] up-regulated protein 1): (embryonic stage 9, immunohistochemistry) PMID:18262515; (embryonic stage 10, immunohistochemistry) PMID:18262515
- vn (vein): (embryonic stage 5, in situ reporter) PMID:15128669; (embryonic stage 6, in situ reporter) PMID:15128669; 2 more
- vnd (ventral nervous system defective): (early extended germ band stage, RNA in situ) PMID:9832512; (embryonic stage 5, in situ reporter) PMID:15128669; 19 more
- wg (wingless): (embryonic stage 11, immunohistochemistry) PMID:12835379; (embryonic stage 9, immunohistochemistry) PMID:12835379; 1 more
- woc (without children): (embryonic stage 9, RNA in situ) PMID:10993670; (embryonic stage 11, RNA in situ) PMID:10993670; 1 more
- x16 (x16 splicing factor): (embryonic stage 11, RNA in situ) PMID:10640718
- Ythdc1 (YTH domain containing 1): (embryonic stage 8, RNA in situ) PMID:27919077; (embryonic stage 9, RNA in situ) PMID:27919077
- Ythdf (YTH N6-methyladenosine RNA binding protein): (embryonic stage 9, RNA in situ) PMID:27919077; (embryonic stage 8, RNA in situ) PMID:27919077

Further genes annotated to more specific terms (2):
ey Meltrin

Identifier: FBbt:00001061
Synonyms: P2 VenEc; VenEc; ventral neurectoderm; ventral neurogenic region; vNR
Parent terms: is a neurogenic region; is a epithelium; part of ventral ectoderm
Child terms with annotated genes: ventral neuroectoderm medial zone (4); ventral neuroectoderm lateral zone (5); ventral neuroectoderm intermediate zone (6)
